Phenotype: hunched posture
Species: Mus musculus
Database: Mouse Genome Informatics, Mammalian Phenotype annotations of single-gene genotypes
Description: stooped low with the limbs pulled in close to the body and arched back
Identifier: MP:0001505
Parent terms: is a abnormal posture

Genes whose perturbation gives this phenotype (97):
- Cyld (CYLD lysine 63 deubiquitinase): Cyld<tm1Lex>/Cyld<tm1Lex> PMID:17053834
- Hoxa4 (homeobox A4): Hoxa4<tm1Mrc>/Hoxa4<tm1Mrc> PMID:7918106
- Rab27a (RAB27A, member RAS oncogene family): Rab27a<ash>/Rab27a<ash> PMID:23160464
- Cask (calcium/calmodulin dependent serine protein kinase): Cask<Tg(Bnlf1)1Wln>/Cask<Tg(Bnlf1)1Wln> PMID:8494785
- Bdnf (brain derived neurotrophic factor): Bdnf<tm1Lfr>/Bdnf<tm1Lfr> PMID:8137432
- Smpd1 (sphingomyelin phosphodiesterase 1, acid lysosomal): Smpd1<tm1Esc>/Smpd1<tm1Esc> PMID:7670466
- Ebf2 (early B cell factor 2): Ebf2<tm1Ggc>/Ebf2<tm1Ggc> PMID:12466206
- Mdfic (MyoD family inhibitor domain containing): Mdfic<em1Nlh>/Mdfic<em2Nlh> PMID:35235341
- Gabra1 (gamma-aminobutyric acid type A receptor subunit alpha 1): Gabra1<tm2Geh>/Gabra1<tm2Geh> PMID:15660664; Gabra1<tm2.1Geh>/Gabra1<+> PMID:15660664
- Scn8a (sodium channel, voltage-gated, type VIII, alpha): Scn8a<Clth>/Scn8a<Clth> PMID:19737145; Scn8a<Clth>/Scn8a<+> PMID:19737145
- Atp7a (ATPase, copper transporting, alpha polypeptide): Atp7a<Mo-blo>/Y PMID:1115218; Atp7a<Mo-blo>/Atp7a<+> PMID:1115218
- Trps1 (transcriptional repressor GATA binding 1): Trps1<tm1.1Shiv>/Trps1<tm1.1Shiv> PMID:12446778
- nad: nad/nad PMID:16542671
- Gabrg2 (gamma-aminobutyric acid type A receptor, subunit gamma 2): Gabrg2<tm1.1(Gabrg2)Wwis>/Gabrg2<tm1.1(Gabrg2)Wwis> PMID:23457547
- Il2 (interleukin 2): Il2<tm1Hor>/Il2<tm1Hor> PMID:7595226
- Slc17a7 (solute carrier family 17 (sodium-dependent inorganic phosphate cotransporter), member 7): Slc17a7<tm1Bros>/Slc17a7<tm1Bros> PMID:15103023
- Ilk (integrin linked kinase): Ilk<tm8.1Ref>/Ilk<tm8.1Ref> PMID:19829382; Ilk<tm9.1Ref>/Ilk<tm9.1Ref> PMID:19829382
- Psip1 (PC4 and SFRS1 interacting protein 1): Psip1<Gt(betageo)1Hgs>/Psip1<Gt(betageo)1Hgs> PMID:16980622
- Kmt2a (lysine (K)-specific methyltransferase 2A): Kmt2a<tm1(AFF1)Ksy>/Kmt2a<+> PMID:16551973; Kmt2a<tm1.1Mlc>/Kmt2a<tm1.1Mlc> PMID:21670200
- Vipr1 (vasoactive intestinal peptide receptor 1): Vipr1<tm1Dgen>/Vipr1<tm1Dgen>
- Prf1 (perforin 1 (pore forming protein)): Prf1<tm1Sdz>/Prf1<tm1Sdz> PMID:15069016
- Lrp4 (low density lipoprotein receptor-related protein 4): Lrp4<dan>/Lrp4<dan> PMID:16517118
- Mcoln1 (mucolipin 1): Mcoln1<tm1Sasl>/Mcoln1<tm1Sasl> PMID:17924347
- Col5a2 (collagen, type V, alpha 2): Col5a2<tm1Rmz>/Col5a2<tm1Rmz> PMID:7704020
- Ndufs4 (NADH:ubiquinone oxidoreductase core subunit S4): Ndufs4<tm1.1Rpa>/Ndufs4<tm1.1Rpa> PMID:18396137
- Nlrp6 (NLR family, pyrin domain containing 6): Nlrp6<tm1Macha>/Nlrp6<tm1Macha> PMID:21593405
- Ntf3 (neurotrophin 3): Ntf3<tm1.1Eafx>/Ntf3<tm1.1Eafx> PMID:24068045
- Tgfb1 (transforming growth factor, beta 1): Tgfb1<tm1Doe>/Tgfb1<tm1Doe> PMID:1436033
- Drd2 (dopamine receptor D2): Drd2<tm1Schm>/Drd2<tm1Schm> PMID:10391470
- Rgsc73: Rgsc73/Rgsc73<+>
- Ptpn2 (protein tyrosine phosphatase, non-receptor type 2): Ptpn2<tm1Mtr>/Ptpn2<tm1Mtr> PMID:9271584; Ptpn2<tm1Mtr>/Ptpn2<tm1Mtr> PMID:22590589
- Cc2d1a (coiled-coil and C2 domain containing 1A): Cc2d1a<tm1Bisu>/Cc2d1a<tm1Bisu> PMID:22375002
- Kat2a (K(lysine) acetyltransferase 2A): Kat2a<tm1Roth>/Kat2a<tm3Roth> PMID:18330926
- Lyz2 (lysozyme 2): Lyz2<tm1(HBEGF)Mtka>/Lyz2<+> PMID:17404282
- Raf1 (Raf1 proto-oncogene, serine/threonine kinase): Raf1<tm2.1Ara>/Raf1<tm2.1Ara> PMID:22826437
- Abcg5 (ATP binding cassette subfamily G member 5): Abcg5<trac>/Abcg5<trac> PMID:19846887
- Htr2c (5-hydroxytryptamine (serotonin) receptor 2C): Htr2c<tm1.1Eme>/Y PMID:20394819
- Lmna (lamin A): Lmna<tm1Gbon>/Lmna<tm1Gbon> PMID:15548545; Lmna<Gt(S7-1F1)Sor>/Lmna<Gt(S7-1F1)Sor> PMID:21818413
- Kif6 (kinesin family member 6): Kif6<em1Rgray>/Kif6<em1Rgray> PMID:30475797
- Bcs1l (BCS1 homolog, ubiquinol-cytochrome c reductase complex chaperone): Bcs1l<tm1.1Levp>/Bcs1l<tm1.1Levp> PMID:21274865
- Kl (klotho): Kl<ecalc1>/Kl<ecalc1> PMID:25860694; Kl<ecalc2>/Kl<ecalc2> PMID:25860694
- Grm1 (glutamate receptor, metabotropic 1): Grm1<tm1Dgen>/Grm1<tm1Dgen>
- Tor1a (torsin family 1, member A (torsin A)): Tor1a<tm4.2Wtd>/Tor1a<tm4.2Wtd> PMID:26370418; Tor1a<tm2Wtd>/Tor1a<tm4.2Wtd> PMID:26370418
- Nfkb2 (nuclear factor of kappa light polypeptide gene enhancer in B cells 2, p49/p100): Nfkb2<tm1Brv>/Nfkb2<tm1Brv> PMID:9314550
- Enpp1 (ectonucleotide pyrophosphatase/phosphodiesterase 1): Enpp1<asj-2J>/Enpp1<asj-2J> PMID:25479107
- Slc7a10 (solute carrier family 7 (cationic amino acid transporter, y+ system), member 10): Slc7a10<tm1Dgen>/Slc7a10<tm1Dgen> PMID:16026768
- Ache (acetylcholinesterase): Ache<tm4Pata>/Ache<tm4Pata> PMID:19357277
- Foxp3 (forkhead box P3): Foxp3<sf>/Y PMID:2053595
- Pcdhg: Pcdhg<tm1.1Tman>/Pcdhg<tm1.1Tman> PMID:22884324; Pcdhg<em5Rwb>/Pcdhg<em5Rwb> PMID:31877124; Pcdhg<em41Rwb>/Pcdhg<em41Rwb> PMID:31877124
- Slc25a12 (solute carrier family 25 (mitochondrial carrier, Aralar), member 12): Slc25a12<Gt(OST123999)Lex>/Slc25a12<Gt(OST123999)Lex> PMID:15987682
- Dbf (doublefoot): Dbf/Dbf<+> PMID:9062079
- Fbn1 (fibrillin 1): Fbn1<Tsk>/Fbn1<+> PMID:176891
- Rb1 (RB transcriptional corepressor 1): Rb1<tm1Tyj>/Rb1<tm1Tyj> PMID:8957005
- Mirc33: Mirc33<tm1.1Wtsi>/Mirc33<tm1.1Wtsi> PMID:30346946
- Parl (presenilin associated, rhomboid-like): Parl<tm1.1Bdes>/Parl<tm1.1Bdes> PMID:30578322
- Scd1 (stearoyl-Coenzyme A desaturase 1): Scd1<ab-2J>/Scd1<ab-2J> PMID:10854228; Scd1<ab-J>/Scd1<ab-J> PMID:10854228
- Maoa (monoamine oxidase A): Maoa<Tg(H2-K1-Ifnb1)8Seif>/Y PMID:7792602; Maoa<Tg(H2-K1-Ifnb1)8Seif>/? PMID:7792602
- Npr3 (natriuretic peptide receptor 3): Npr3<tm1Unc>/Npr3<tm1Unc> PMID:10377427
- Htra2 (HtrA serine peptidase 2): Htra2<mnd2>/Htra2<mnd2> PMID:8325640; Htra2<mnd2>/Htra2<mnd2> PMID:9806835; Htra2<tm1Jdo>/Htra2<tm1Jdo> PMID:15509788
- Gorab (golgin, RAB6-interacting): Gorab<Gt(XG183)Byg>/Gorab<Gt(XG183)Byg> PMID:26967474
- Tk1 (thymidine kinase 1): Tk1<tm1Vnd>/Tk1<tm1Vnd> PMID:12559842
- Aprt (adenine phosphoribosyl transferase): Aprt<tm1Jat>/Aprt<tm1Jat> PMID:8643571; Aprt<tm1Dwm>/Aprt<tm1Dwm> PMID:8864750; Aprt<tm1Vri>/Aprt<tm1Vri> PMID:9776749
- Foxa2 (forkhead box A2): Foxa2<tm1Jrt>/Foxa2<+> PMID:8069909
- Mybl1 (Myb proto-oncogene like 1): Mybl1<tm1Epr>/Mybl1<tm1Epr> PMID:9109487
- Nmnat2 (nicotinamide nucleotide adenylyltransferase 2): Nmnat2<Gt(EUCE0262a08)Hmgu>/Nmnat2<Gt(EUCE0262a08)Hmgu> PMID:23082226; Nmnat2<Tn(sb-Tyr)2172.P9KK4BOve>/Nmnat2<Tn(sb-Tyr)2172.P9KK4BOve> PMID:23082226
- Fzd4 (frizzled class receptor 4): Fzd4<tm1Nat>/Fzd4<tm1Nat> PMID:11425903
- Drd1 (dopamine receptor D1): Drd1<tm1Jcd>/Drd1<tm1Jcd> PMID:7809078
- Slc17a6 (solute carrier family 17 (sodium-dependent inorganic phosphate cotransporter), member 6): Slc17a6<tm1.1Kldr>/Slc17a6<tm1.1Kldr> PMID:17122055
- Chordc1 (cysteine and histidine rich domain containing 1): Chordc1<tm1Mbra>/Chordc1<+> PMID:25678499
- Fcgr2b (Fc receptor, IgG, low affinity IIb): Fcgr2b<tm1Ttk>/Fcgr2b<tm1Ttk> PMID:10981970
- B4gat1 (beta-1,4-glucuronyltransferase 1): B4gat1<m1Ddg>/B4gat1<tm1(KOMP)Vlcg> PMID:23217742
- Relb (Relb proto-oncogene, NFKB subunit): Relb<tm1Brv>/Relb<tm1Brv> PMID:7834753
- Kcnn2 (potassium intermediate/small conductance calcium-activated channel, subfamily N, member 2): Kcnn2<m1Btlr>/Kcnn2<m1Btlr>
- Tpp1 (tripeptidyl peptidase I): Tpp1<tm1Dgen>/Tpp1<tm1Dgen>; Tpp1<m1J>/Tpp1<m1J>
- Kat6a (K(lysine) acetyltransferase 6A): Kat6a<tm1Avo>/Kat6a<tm1Avo> PMID:19922872
- Eif2ak3 (eukaryotic translation initiation factor 2 alpha kinase 3): Eif2ak3<tm1Drc>/Eif2ak3<tm1Drc> PMID:11997520
- Stx11 (syntaxin 11): Stx11<tm1.2Ics>/Stx11<tm1.2Ics> PMID:23160464
- Btd (biotinidase): Btd<tm1Bwol>/Btd<tm1Bwol> PMID:21051254
- Timp3 (tissue inhibitor of metalloproteinase 3): Timp3<tm1Rkho>/Timp3<tm1Rkho> PMID:11560951
- Apc (APC, WNT signaling pathway regulator): Apc<tm2.1Alew>/Apc<+> PMID:22009253
- Slc32a1 (solute carrier family 32 (GABA vesicular transporter), member 1): Slc32a1<tm1Bros>/Slc32a1<tm1Bros> PMID:16701208; Slc32a1<tm1.1Bgc>/Slc32a1<tm1.1Bgc> PMID:20333300
- Opa3 (optic atrophy 3): Opa3<m1Votr>/Opa3<m1Votr> PMID:18222992
- Mycbp2 (MYC binding protein 2, E3 ubiquitin protein ligase): Mycbp2<m274-4Tpo>/Mycbp2<m274-4Tpo> PMID:19391113
- Ctnnb1 (catenin beta 1): Ctnnb1<tm1(Nfkbia)Rsu>/Ctnnb1<+> PMID:11585809
- Trak1 (trafficking protein, kinesin binding 1): Trak1<hyrt>/Trak1<hyrt> PMID:16380713
- uns (unsteady): uns/uns
- Atp8a2 (ATPase, aminophospholipid transporter-like, class I, type 8A, member 2): Atp8a2<wl-vmd>/Atp8a2<wl-vmd> PMID:1634998
- Dpmy: Dpmy/Dpmy<+>
- gnd (generalized neuroaxonal dystrophy): gnd/gnd PMID:1634998
- Htt (huntingtin): Htt<tm5Detl>/Htt<+> PMID:28927719
- Pdss2 (prenyl (solanesyl) diphosphate synthase, subunit 2): Pdss2<kd>/Pdss2<kd> PMID:5098070
- Pbx1 (pre B cell leukemia homeobox 1): Pbx1<tm1.1Febe>/Pbx1<tm1.1Febe> PMID:17082260; Pbx1<em1Dunw>/Pbx1<em1Dunw> PMID:31625560
- Fshr (follicle stimulating hormone receptor): Fshr<tm1Saco>/Fshr<+> PMID:11089565; Fshr<tm1Saco>/Fshr<tm1Saco> PMID:11089565
- Mrpl3 (mitochondrial ribosomal protein L3): Mrpl3<dcr>/Mrpl3<dcr> PMID:21217823
- Dnm1 (dynamin 1): Dnm1<Ftfl>/Dnm1<tm1Pdc> PMID:20700442
- Mcm2 (minichromosome maintenance complex component 2): Mcm2<tm1(cre/ERT2)Scpr>/Mcm2<tm1(cre/ERT2)Scpr> PMID:17717065
- Zmpste24 (zinc metallopeptidase, STE24): Zmpste24<tm1Otin>/Zmpste24<tm1Otin> PMID:11923874
